GO term: clathrin coat of trans-Golgi network vesicle
Species: Xenopus tropicalis
Database: Gene Ontology annotations
Description: A clathrin coat found on a vesicle of the trans-Golgi network.
Identifier: GO:0030130
Synonyms: clathrin coat of TGN vesicle
Parent terms: is a clathrin vesicle coat; part of Golgi apparatus; part of trans-Golgi network transport vesicle membrane
Child terms with annotated genes: AP-1 adaptor complex (11)
Aspect: cellular component
Evidence codes: IBA biological aspect of ancestor; IEA electronic annotation

Genes annotated directly (1):
- synrg (synergin, gamma): part of, IBA

Genes annotated directly: part of, IEA (4):
- cltc (clathrin, heavy chain (Hc))
- cltcl1 (clathrin heavy chain like 1)
- cltb (clathrin, light chain B)
- clta (clathrin light chain A)

Further genes annotated to more specific terms (11):
ap1s1, ap1s2, slc18a3, ap1g2, ap2b1, ap1m2, ap1s3, aftph, ap1b1, ap1m1, ap1g1
